# small GTPase-mediated signal transduction

Organism: Dictyostelium discoideum
Source: Gene Ontology annotations
Aspect: biological process
Evidence codes: IBA biological aspect of ancestor; IDA direct assay; IEA electronic annotation; IMP mutant phenotype; ISS sequence or structural similarity

An intracellular signaling cassette in which a small monomeric GTPase relays a signal.

Genes annotated directly (12):
- DDB_G0269934 (Ras GTPase activation domain-containing protein): involved in, IDA PMID:32531280
- DDB_G0281809 (RapGAP/RanGAP domain-containing protein): involved in, IDA PMID:38888895; IBA
- DDB_G0284825 (RapGAP/RanGAP domain-containing protein): involved in, IDA PMID:38888895; IBA
- glkA (GSK family protein kinase): involved in, IMP (has input rapA; part of response to cAMP; occurs in cell leading edge cell cortex; has input rasG; part of response to cAMP) PMID:29355521
- gpaA (G-protein subunit alpha 1): involved in, IMP (has input plc) PMID:8280098
- gpaB (G-protein subunit alpha 2): involved in, IMP (has input plc) PMID:8280098
- pkaC (PKA family protein kinase): involved in, IMP (has input rasG; has input rapA; has input rasC; part of response to cAMP) PMID:28302905
- qkgA-1 (ROCO family protein kinase): acts upstream of or within, IMP PMID:12954783
- qkgA-2 (ROCO family protein kinase): acts upstream of or within, IMP PMID:12954783
- rab11A (Rab GTPase): involved in, IDA PMID:11686306
- rab11B (Rab GTPase): involved in, ISS
- rapgapB (RapGAP/RanGAP domain-containing protein): involved in, IMP PMID:19126673

Genes annotated directly: involved in, IEA (39):
- DDB_G0268034 (Rab GDP dissociation inhibitor alpha)
- DDB_G0280143 (Rab escort protein)
- docA (DOCK family protein)
- docB (DOCK family protein)
- docC (DOCK family protein)
- docD (DOCK family protein)
- gbpC (DEP domain-containing protein)
- gbpD (RasGEF domain-containing protein)
- gefA (Ras guanine nucleotide exchange factor)
- gefAA (Ras guanine nucleotide exchange factor)
- gefB (Ras guanine nucleotide exchange factor)
- gefBB (Ras guanine nucleotide exchange factor)
- gefC (Ras nucleotide exchange factor)
- gefD (Ras guanine nucleotide exchange factor)
- gefE (Ras guanine nucleotide exchange factor)
- gefF (Ras guanine nucleotide exchange factor)
- gefG (Ras guanine nucleotide exchange factor)
- gefH (Ras guanine nucleotide exchange factor)
- gefI (Ras guanine nucleotide exchange factor)
- gefJ (Ras guanine nucleotide exchange factor)
- gefK (Ras guanine nucleotide exchange factor)
- gefL (Ras guanine nucleotide exchange factor)
- gefM (Ras guanine nucleotide exchange factor)
- gefN (Ras guanine nucleotide exchange factor)
- gefO (Ras guanine nucleotide exchange factor)
- gefP (Ras guanine nucleotide exchange factor)
- gefQ (Ras guanine nucleotide exchange factor Q)
- gefR (Ras guanine nucleotide exchange factor)
- gefS (Ras guanine nucleotide exchange factor)
- gefV (RasGEF domain-containing protein)
- gefW (RasGEF domain-containing protein)
- gefX (LISK family protein kinase)
- gefY (RasGEF domain-containing protein)
- gflD (GRAM domain-containing protein)
- rabif (Mss4-like family protein)
- zizA (DOCK family protein)
- zizB (DOCK family protein)
- zizC (DOCK family protein)
- zizD (DOCK family protein)

Genes annotated directly: involved in, IBA (51):
cpras1, DDB_G0270932, DDB_G0280437, DDB_G0280527, DDB_G0293786, gacC, gacE, gacEE, gacF, gacFF, gacH, gacI, gacJ, gacJJ, gacL, gacP, gacQ, gacR, gacS, gacT, gacU, gacX, gacY, gacZ, gxcN,
rapA, rapB, rapC, rasB, rasC, rasD, rasG, rasS, rasU, rasV, rasW, rasX, rasY, rasZ, rheb, rsmA, rsmB, rsmD, rsmE-1, rsmE-2, rsmF, rsmG, rsmH, rsmJ, rsmK,
xacC

Further genes annotated to more specific terms (11):
- rdiA (hypothetical protein)
- DDB_G0270200 (hypothetical protein)
- rab21 (Rab GTPase)
- rab4 (Rab GTPase)
- rac1B (Rho GTPase)
- racG (Rho GTPase)
- rdiB (rho GDP-dissociation inhibitor-like protein)
- racE (Rho GTPase)
- rac1A (Rho GTPase)
- DDB_G0271806 (RapGAP/RanGAP domain-containing protein)
- rab1A (Rab GTPase)

Identifier: GO:0007264
Synonyms: small GTPase mediated signal transduction
Parent terms: is a intracellular signaling cassette
Child terms with annotated genes: Ras protein signal transduction (29); Rho protein signal transduction (2); Rac protein signal transduction (4); Rab protein signal transduction (4); Rap protein signal transduction (3)
